RNA polymerase I core binding
Xenopus tropicalis, Gene Ontology annotations

Binding to a RNA polymerase I core enzyme, a multisubunit eukaryotic nuclear RNA polymerase typically composed of seventeen subunits.

Identifier: GO:0001042
Parent terms: is a RNA polymerase core enzyme binding
Aspect: molecular function
Evidence codes: IBA biological aspect of ancestor; ISS sequence or structural similarity

Genes annotated directly (2):
- rrn3 (RRN3 homolog, RNA polymerase I transcription factor): enables, IBA
- spty2d1 (SPT2 chromatin protein domain containing 1): enables, ISS
